Organism: Mus musculus
Source: miEAA, miRWalk Organs mature

microRNAs (1):
- mmu-miR-23b-3p

microRNA set: Polyribosomes
